Organism: Homo sapiens
Source: Gene Ontology annotations
Aspect: molecular function
Evidence codes: IBA biological aspect of ancestor; IDA direct assay; IEA electronic annotation; IPI physical interaction; ISS sequence or structural similarity; TAS traceable author statement

Genes annotated directly (4):
- HLA-F (major histocompatibility complex, class I, F): enables, IPI with TAP1 PMID:10605026
- TAP1 (transporter 1, ATP binding cassette subfamily B member): enables, ISS; IBA
- TAP2 (transporter 2, ATP binding cassette subfamily B member): enables, IPI with TAP1 PMID:1538751; IPI with TAP1 PMID:15518576; IEA
- TAPBP (TAP binding protein): enables, IPI with UniProtKB:P36370 PMID:12047747; TAS PMID:12788224; IDA PMID:22638925

GO term: TAP1 binding
Binding to the TAP1 subunit of TAP (transporter associated with antigen processing) protein.
Identifier: GO:0046978
Parent terms: is a TAP binding
